Organism: Pseudomonas aeruginosa PAO1
Source: Gene Ontology annotations
Aspect: molecular function
Evidence codes: IBA biological aspect of ancestor; IEA electronic annotation

Genes annotated directly (1):
- PA3758: enables, IEA; IBA

GO term: N-acetylglucosamine-6-phosphate deacetylase activity
Catalysis of the reaction: H2O + N-acetyl-D-glucosamine 6-phosphate = acetate + D-glucosamine 6-phosphate.
Identifier: GO:0008448
Parent terms: is a hydrolase activity, acting on carbon-nitrogen (but not peptide) bonds, in linear amides; is a deacetylase activity
